ABalpapaapp
Caenorhabditis elegans, Alliance of Genome Resources curated wild-type expression

embryonic cell

Identifier: WBbt:0006745
Parent terms: is a apoptotic cell; is a embryonic cell

Genes expressed here (2):
- egl-18 (Putative transcription factor egl-18): (Nematoda Life Stage, in situ reporter) PMID:11532911
- elt-6 (Transcription factor elt-6): (Nematoda Life Stage, in situ reporter) PMID:11532911
